decreased platelet alpha-granule number
Mus musculus, Mouse Genome Informatics, Mammalian Phenotype annotations of single-gene genotypes

decreased number of platelet alpha-granules

Identifier: MP:0020431
Parent terms: is a abnormal platelet alpha-granule number

Genes whose perturbation gives this phenotype (5):
- Agbl4 (ATP/GTP binding protein-like 4): Agbl4<Tn(pb-Act-RFP)1.080115015-HRAZhu>/Agbl4<Tn(pb-Act-RFP)1.080115015-HRAZhu> PMID:25332286
- Nbeal2 (neurobeachin-like 2): Nbeal2<tm1Lex>/Nbeal2<tm1Lex> PMID:23863626; Nbeal2<tm1a(EUCOMM)Wtsi>/Nbeal2<tm1a(EUCOMM)Wtsi> PMID:25258341; Nbeal2<gps>/Nbeal2<gps> PMID:26950939
- Pik3c2a (phosphatidylinositol-4-phosphate 3-kinase catalytic subunit type 2 alpha): Pik3c2a<tm1Bvan>/Pik3c2a<+> PMID:26109204
- Zfp385a (zinc finger protein 385A): Zfp385a<tm1Ber>/Zfp385a<tm1Ber> PMID:11927637
- Zfpm1 (zinc finger protein, multitype 1): Zfpm1<tm1.1Geab>/Zfpm1<tm1.1Geab> PMID:19927129
